# Stat3 Signaling Pathway

Organism: Rattus norvegicus
Source: PathWhiz, Enrichment Map gene sets
Note: members projected from human orthologs

Genes (4):
Stat3 Mapk1 Jak1 Mtor

Identifier: PW068597
